# Pancreas_Qian05_42genes

Organism: Homo sapiens
Source: GeneSigDB
Tissue: Pancreas
Study organism: Human
Platform: affy_U133A
Source paper: PMID 15958547, Table31

Table 3. Genes reported previously as overexpressed in pancreatic cancer and are also identified in this study as putative downstream targets of K-ras oncogene activation in pancreatic duct cells

Genes (37):
FYN, GOLGA2, EPS8L1, LMO4, PRSS2, PHLDA1, ADAM8, LHFPL2, PMAIP1, PIM1, PTP4A1, EPHA2, MMP14, PCDH1, PRNP, ARAF, INHBA, CLDN1, ITGB5, BGN, PLAUR, HS3ST1, HPCAL1, GDI1, KCNK1,
TAGLN, WFS1, PTGES, LCN2, LAMB3, H2BC21, SERPINE2, NNMT, SDC1, UGT1A10, GATA3, SLCO4A1
